Factor: HSF1 (heat shock transcription factor 1)
Organism: Homo sapiens
Source: GTRD 20.06 (part 3 of 5)
Method: at least one ChIP-seq meta-cluster of the factor in the promoter, -1000 to +100 bp from the transcription start site

Bound genes, continued:
GINS1, DNAJC25, ZNF175, HNRNPU, ENSG00000259433, TMEM127, DAGLB, PGCKA1, NBPF11, WHRN, NAT14, FHL2, UBAP1, LCAT, AC114737.1, PRM2, ARHGAP21, WEE1, RNF220, EPS8, AC011455.1, MRPS18B, FRAT1, ENTPD5, DMRTB1,
GLUD1, DCAF6, FERMT2, TGFBR3, ZNF226, HM13-AS1, USP24, TOMM5, EN2-DT, LINC00471, EXOC5, ENSG00000242759, KIF21A, KRTAP10-2, SLC26A2, CIMAP2, ENSG00000132204, PIF1, DPY19L3, VHL, CSNK1G2, ENSG00000242136, MRC1, PTMA, OLA1,
ENSG00000213232, MAPK6-DT, HIF1AN, ENSG00000237920, FAM53A, SNORA17A, MIR593, TSG101, PAX5, ENSG00000228481, MTX2, SDHAP3, STAMBP, TIMP1, SH3YL1, ACAD8, TIPRL, SLC2A9-AS1, HSPE1-MOB4, LOC124900275, LSP1, TP53, ENSG00000253395, RNU2-52P, ENSG00000259416,
CDKN2B, ENSG00000277269, BUD13-DT, CIT, TCIRG1, SH3BP4, RGS12, RTEL1, ENSG00000233529, RAB5IF, HOMER1, TRIM56, PTPN18, LOC124904411, FHOD3, AL138767.1, PC, TUT1, PANK3, INPP4B, SMARCA2, GATB, SRD5A2, TMEM163, RNF130,
RIC1, CBR1, SMC3, AC016251.1, DPEP2, RAB21, RTP4, CCDC18, ENSG00000251802, TIGD7, TAF4, MRPL20, ENSG00000236440, ALKBH2, CRTC2, RNA5SP190, NFE2L3, WDR38, RN7SL443P, LINC01467, C2, PIK3R5, PLD1, XPO7, ZNF609,
AQP4-AS1, ENSG00000253320, LINC03126, LMNB2, SLC11A2, FCRL1, SCARNA13, FTH1P10, RASAL2-AS1, NANOS1, PHACTR2, AC011481.1, LINC01285, AC005229.4, RPS2P34, ATPSCKMT, ZNF383, EXO1, MESP1, RPS9, MYO5C, ZNF517, ESCO2, GPER1, SLC1A4,
MRPS31P5, PON2, AFG1L, ENSG00000233780, TONSL, HSD17B7P2, ENSG00000244153, RNU7-196P, PLD6, SPECC1L, ENSG00000279067, LOC100289230, ATAD3A, RMDN1, AC010205.1, AC004771.4, UBR4, ENSG00000274760, CTCF, LRRC37A6P, PDE5A, MIR4251, ENSG00000278045, NALF2, ATP13A4,
POLR2C, NUS1, LUC7L2, LOC100130357, PHKG1, PSG6, ENSG00000279584, ZNF564, ADRB1, BCAR3, RTN4RL1, AC021016.3, ENSG00000226981, NUP50-DT, CTNS, AC092720.1, ARMC2, ENSG00000271888, ENSG00000278952, FDPS, AC104985.2, TRIM13, MARCHF6-DT, ENSG00000231566, SLF2,
CAPN12, CDK3, TRABD, SIGIRR, ASB16-AS1, SH2D5, MLF1-DT, ERBIN, C22orf31, LAMTOR5-AS1, DNAJC5G, NDUFS5, RO60, MIR4710, ENSG00000229766, MSH5, GAP43, SQOR, ZFPM2, ENSG00000254732, MIR1297, COQ7-DT, CLMAT3, BTBD9, SNHG1,
ENSG00000227653, AC121338.2, AP006287.2, KRT18P65, DHX35, ENSG00000267173, SIRT2, ENSG00000258477, FOXP2, MAGOHB, CPLX1, KAT6A, YY1, RPLP2, ZNF536, ENSG00000197943, C6orf89, PRRC1, H1-7, LARGE1, AC009088.3, TMEM250, TEX261, C12orf57, RN7SL2,
THUMPD3-AS1, NPM1, C11orf96, DRG2, JUND, FOLH1, C2CD5, RPS15A, LOC101927661, GRAP2, ENSG00000250609, ZSCAN30, HDAC5, RPS15, PUF60, FSAF1, CC2D1A, ENSG00000255663, FASTKD5, SACK1B, KLK6, UBE2K, SAMM50, ZNF780A, EXOSC4,
NRAP, ENSG00000246889, ATP1A2, NOP53, AC099063.1, HHATL, AL590378.1, ENSG00000251032, RPS24, MIMT1, ENSG00000273297, RNU4ATAC, RPL19P14, MAPKBP1, MRPS30, SEPTIN3, EIF3E, H2BC4, ENSG00000266527, ENSG00000264914, ABRAXAS2, ACOT9, CDC42EP2, PARK7, SPAG4,
PSMD13, SLTM, LOC102723831, DNAJB11, AC012309.2, MON1A, PCNX3, ENSG00000259781, SURF1, IFT122, CASP8, ZDHHC6, ABHD14B, AC092068.3, VEZT, RSPH1-DT, AC022509.4, LOC100129422, KCNS1, SLC25A20, PRANCR, PALS1, XRCC5, AC022613.2, WDR41,
RPL10AP6, TOP6BL, PANK2, Telomerase-vert, ENSG00000215154, AC020922.4, LOC105372430, FLT3, TANC2, GCSHP2, HAUS3, PPP1R27, LINC00635, ENSG00000235032, ADAT3, MIR3156-1, PARAIL, ADD3, USP34, PRSS57, PPA2, MAP2K5-DT, ENSG00000254134, CCDC28A, AC069209.1,
DPAGT1, AAK1, AC096992.2, SF3A3, ENSG00000250770, S100A2, GORAB-AS1, ALDH3B1, APOM, HEY2-AS1, RAP2B, WDR24, SNORA26, CPSF2, LOC643307, RIT1, AC026471.1, RBM45, WDR54, NOC3L, AL136309.4, SLC46A3, ADGRL1, ENSG00000196096, TMTC3,
CYRIB, ABHD18, PPP1R16A, EFCAB6-DT, AC011595.2, AP3B2, AC003685.1, TBC1D8, SYNJ2, B2M, THG1L, PPP1R8, HMBS, ZDHHC18, VWA5B2, ROBO3, ENSA, ENSG00000178081, RP9, RTCB, ENSG00000240050, MYL12B, MINAR1, HSP90AB1, LUZP2,
CGB2, AC093249.2, ENSG00000233877, PBLD, SCNN1G, DPH3, HTR7, SCN8A, SRA1, ENSG00000226912, ENSG00000225806, AC099552.3, ZNF276, CYB5R3, ZNF182, ZNF830, PRKAR2B, ITGB1BP1, SOX9, DOC2A, HOXB-AS3, TTC28-AS1, AC008608.2, TRAF1, MAD2L1BP,
COPS6, GDF5, CNIH2, ITSN1, KRT8, RDH10, WDCP, GDPGP1, PROX1-AS1, RBM4B, FDXR, ZCCHC4, CTU2, TGIF1, KREMEN1, ENSG00000258017, ZNF782, C22orf42, KBTBD6, LINC00486, CSTF1, UBTD1, GFAP, DLX3, RPL26,
PCSK4, TMEM178A, AC003982.1, KDM2A, ADAM10, FICD, AC006076.1, RNU6-323P, SMIM26, H4C1, LINC02872, ELP5, TECPR2, ISY1-RAB43, LCDR, MYL5, THYN1, RAB5A, SWSAP1, PIGO-AS1, ZC3H10, DHX37, C11orf97, ADCK1, ENSG00000255992,
ZNF446, ID2, SNHG20, RN7SL649P, MRTFA, ZNF594, ZC3H18, SERPINE1, MOB1A, TYW5, NAPEPLD, INTS14, CALN1, ENSG00000230658, SCLT1, PRKN, MON2, WRAP73, PNPT1, GOLT1A, ALG3, KIF11, GABRE, SLC35F6, CYB5R1,
SLC37A4, DNTTIP1, CD200R1, SBNO1, DCTN4, UQCC5, SDHAF2, CCDC102B, SLC19A2, PDCD4, LARP1B, ENSG00000280671, MEOX2, WFDC12, NUF2, KIAA0040, ANKRD11-AS3, RECQL4, SCUBE2, ENSG00000279799, ZNF546, NDUFA10, GLIS3, SOBP, ENSG00000255734,
LNCSRLR, ADAP2, CATSPERB, HKDC1, ENSG00000220804, FAM43A, DRG1, GMPR2, PDE11A, JTB-DT, AC009988.1, TTI2, PANK4, POGZ, C5orf24, SCAF1, Metazoa_SRP, THOP1, SECISBP2L, ENSG00000197744, RNF6, ENSG00000272259, SNORD2, NFS1, DCAF11,
ZNF532, LINC00881, MRPS6, RNY3P11, CTDSP2, ZNF223, ZDBF2, Z99572.1, CPA3, ENSG00000196951, IGHVIII-38-1, ANKLE2, ACHE, LOC105378482, KRT7, ARRB2, NSMCE1, AC098614.1, ENSG00000275674, PCGF1, CCDC154, ENSG00000268186, AEBP1, UQCC1, ACAA1,
CCDC191, MITD1, C8orf82, GABRA4, ENSG00000167459, SNX30-DT, ZNF808, SLC35A4, NEURL1, NOP56, ACAP2, ENSG00000275834, AC113133.1, ENSG00000225727, TSC22D1-AS1, LINC02593, GPC1, CERKL, PABPC4, SLC12A7, ZNF790, TCF12, SLC30A6, BRINP3-DT, AC098934.4,
ENSG00000248780, ENSG00000231188, FAM222B, ENSG00000213981, MIGA1, CKS2, SLC23A2, LOC101929609, ZNF473, EXOSC10, USP2, C8orf17, CTU1, AGO2, FAM219A, JPT2, ENSG00000278513, BIRC2, ENSG00000244573, PSMD5, SLC28A2-AS1, ATRX, UGCG, ITGAE, ENSG00000279901,
PCIF1, DPP10, OMA1, SLC39A3, ENSG00000235159, TSHZ2, SNRPF, ALG1L5P, FILIP1L, ITGBL1, EDEM1, METAP1, TRIM23, G3BP1, LRRFIP1, KDM1A, MAP3K7CL, AC087284.1, EBF3, CACNA1G, AC061709.2, WDR37, DGUOK, AC145285.3, ZNF84,
GGPS1, FAM199X, EFNA4-EFNA3, LPP, TTC3, MAP4K1, ARB2A, STARD4, TERC, AC254629.1, LACTB2, BRWD1, GAREM1, MIR184, ATP5PB, HPD, RANBP9, AC011815.2, VMA12, MUC12, DNAH2, ENSG00000176243, GNG4, EYA3, TPRKBP2,
PHACTR4, CHSY1, SLC25A32, RNF24, UBL7-DT, ASPH, EIF2B3, SULT1C4, TFDP1, SPATS1, ABCB8, LAMC3, CRTC1, PHLDB1, ENSG00000245662, MIR199A2, ARFIP2, SCAPER, MRPS33, TUBA1B, AC002470.1, STX16-NPEPL1, DTNBP1, LOC124904522, PPL,
TMEM67, MAPK10, ADRA2C, SNX33, STT3B, C14orf39, ZAR1L, PWWP3B, STARD5, NAA40, AANAT, RRP1B, TTC39A, THOC3, P4HB, COQ6, RILP, AP000769.2, ENSG00000260498, RPP25L, FLNC-AS1, C19orf33, ENSG00000203804, RASAL2, TWF2-DT,
LOC100996660, ENSG00000269741, MT-TS1, SOAT1, MGAT5B, MYCBP2-AS1, MCCC2, TRMU, XYLB, SELENOW, CDK2AP1, KCNK5, AC009102.1, ENSG00000273484, REEP4, ZNF672, NRXN2, KCTD16, PDE2A-AS1, PARP1P1, POLG-DT, AC114401.1, LUC7L3, THUMPD2, TKFC,
NUCKS1, RBM15, ENSG00000250162, EPS15, CSAD, NDOR1, YJU2, ADSS2, PDLIM5, ACE, SLC49A3, ENSG00000224620, STX6, ENSG00000257808, AC009812.1, SPTY2D1, EP400, AC083841.3, ACP1, MED1, PSG11, MKS1, PNPLA6, ENSG00000226954, ENSG00000277072,
ELOVL5, CASD1, AIMP1, HNRNPUL2, ARL8B, ARK2N, NSA2, ENSG00000231441, TRPT1, AC027237.4, TCEANC2, C1GALT1, ENSG00000258474, APEH, ABCA8, MIR655, RAB6B, TOP1MT, CDK12, LAMC1, TCF3, RGS20, COL5A1, DLEU2, LINC02148,
TBC1D3P1, ASTN1, ST13P4, WNK2, LINC02674, ZNF285, ARHGEF1, ELOVL2-AS1, TIPE1, CNST, ANGPTL6, CYP27A1, IQCH, NUP98, INTS6P1, LINC00592, PHACTR2P1, ARFGEF3, HEXIM2, PKDCC, PRRT1, ENSG00000224604, ZNF346, ENSG00000253603, PNN,
AC073389.1, GRB14, ETNK1-DT, MBOAT2, ENSG00000176007, PTGIR, CLCNKA, ENSG00000267046, CDYL-AS1, IRF2, HSF1, TFG, ERCC5, THAP3, COL4A5, DOCK7, ARPC4-TTLL3, GYS1, PPP1R2, TRIM59-IFT80, STPG1, ENSG00000254966, ABITRAM, TMEM168, IMPA2,
AC011374.1, PACRG, AC005332.4, SRP72P2, WDR35-DT, ZNF691-DT, ADAM9, RNU6-923P, SARS1, HAT1, TXN2, TNRC18, PPATP1, BDP1, AC027020.2, SHB, C8orf33, AFF2, TMEM254, ADARB2, AC016257.1, AJUBA, NTHL1, TTC19, DNAJC25-GNG10,
ACSBG2, UBE2Q2, MACROD2, ENSG00000253723, AL357673.2, CCDC13-AS2, LOC124900192, UBA5, MIIP, NDFIP2-AS1, POLR3H, MIR4757, AGL, LINC03235, ITFG2, PPP1R12A-AS1, MED25, LMLN, ENSG00000228135, EIF3A, RARA, SLC29A3, ENSG00000226521, PET100, TNRC6C,
ENSG00000233825, ENSG00000267140, GUCD1, MIR3197, GXYLT1, ENSG00000231513, AK2, RPL35P9, ZNF658, CPEB4, ACER3, REN, ENSG00000228340, DMXL2, PHKA2, ALDH5A1, ADNP, SPATA6L, STK11, STXBP4, CHMP7, SSU72-AS1, GXYLT1P7, ATF1, ADSL,
MARCHF7, CDT1, ZNF701, SPCS1, ENSG00000242073, EFNA5, AC127496.3, TATDN2, ABCA5, EFCAB11, DNAJC27, ZHX3, PHF23, DHX29, RBM43, ENSG00000235454, ESS2, IL17D, KNTC1, SIRPA, AC078880.1, RPS28, DYNC2LI1, PCBD1, ENSG00000274775,
ZNF350, TRIDDENT, ENSG00000235701, DPYSL2, AC084018.1, NOP2, PDE8B, TMEM115, DSEL-AS1, ASCC3, TLE1, COASY, GLI4, STAM, EFCAB5, ENSG00000235988, MELTF, ENSG00000263125, PRADC1, ZBTB49, LOC105370670, B4GALT1, CMTR2, SCAF11, PTPN22,
AC073842.2, C6orf132, ENSG00000274086, NXT2, MRPL57, LINC01305, PKD2, AC004817.2, ENSG00000220256, RNF121, PLCZ1, STK35, FH, ENSG00000248925, ADGRV1, RELL1, MBLAC2, HPS3, CKAP5, ZGPAT, GPR27, RNLS, AJM1, POLE2, ZNF354C,
LOC101927237, LINC02323, MACIR, SUGT1P1, DNAJB4, ENSG00000250329, DTL, CCDC159, CX3CL1, MIR486-2, TBCK, ARMH3, ZNF652, UTP18, TOP1, ZNF221, VPS9D1, HDDC3, ACADS, UNC80, HERC6, ENSG00000212961, SCAT1, NFATC3, SPINT1,
LONRF1, FABP5P3, ARAP1-AS2, CDK18, CENPBD1P, C1orf52, SLC7A6OS, RNF19A, PREPL, RPS27A, NCOA1, SEMA4B, ENSG00000248503, CSTF3, ENSG00000273734, UBXN7, PFDN5, AC007064.2, SRSF3, FBXO46, H2AC17, RNU6-800P, SNORD48, PCGF5, PLA2G4B,
KIF18B, IZUMO1, ENSG00000244541, FTCDNL1, SF3B2, ZBTB10, TRIM36, ENSG00000258653, FAM229B, RC3H1-DT, OSCP1, RPL36P12, PIGX, ZNF521, PARP6, SCUBE1, SRPRA, CENPA, PARP8, MT-TR, ENSG00000249421, ZC2HC1C, ZNF3, ARF3, TRA2A,
ENSG00000228928, LOC105376060, ROR1, IGSF11, ENSG00000269307, DOK5, CC2D1B, NCKAP5L, SMAD5, FBXO45, PEG3, DEMA1, ENSG00000232504, ERRFI1, LINC01637, CCDC38, SOCS3, ZNF329, TNS1, RNU6-2, ZNF579, SNAI1, IGDCC3, LINC02965, AC009720.1,
COMMD3, FGF7, TNKS2-DT, IRAK4, ENSG00000283138, AL162151.1, SESN1, CDC42SE2, SLC3A2, AC005954.1, PCMT1, BST2, RANBP1, CEBPA-DT, KBTBD4, LRRC1, ARFGEF2, RIN1, OSER1-DT, TMEM175, KRT18P5, PTGFRN, RPL11, GAD1, FPGT-TNNI3K,
RNF44, RPL21, EIF2S2, SNN, RNVU1-15, DIS3, MAP3K9, BSCL2, POGK, ENSG00000253981, PPIL4, ENSG00000273345, USP16, IFT20, CCDC157, TPX2, COSMOC, DPP8, LTN1, NINJ1, RAB11FIP3, BCL9L, SRBD1, MLC1, C2CD4A,
CDC42BPA, MASTL, JAZF1, SACK1D, JOSD1, ENSG00000215802, WDR89, ENSG00000253234, VTI1B, LST1, ZIM2, C10orf143, SPATA16, ENSG00000263017, MYL9, RANBP3, HSP90AA1, ENSG00000257767, ENSG00000235581, VPS13D, RNU6-1136P, IQGAP3, RPRD2, BHLHE41, MYO5A,
SCLY, LINC01482, LINC00687, UBTD2, PEDS1, SMARCD1, ENPP4, TTC1, DUSP1, ATP5F1C, LIMCH1, MT-TF, ADRM1, KDM5A, FBRS, RPL13AP27, KPNB1-DT, DXO, ENSG00000164053, AL353581.1, AXDND1, RN7SL683P, TNS3, CT66, CA3,
C1QC, LINC00964, ENSG00000261002, PTPRF, PITHD1, CCDC86P2, UBE2S, PRKRA, IGFN1, LINC01485, ST3GAL6, ZFAND2A-DT, AC010980.1, P2RX6, RNU5F-1, MAP2K2, ENSG00000254553, PACS1, SKI, MTERF4, CEP20, NMRAL1, AC064836.2, BTBD10, ZMAT2,
DENR, ODF2-AS1, FAM174B, UNC45B, INO80B, GIT2, ENSG00000257512, AC011445.2, CORO2B, SNX9, CDPF1, SORBS1, CDRT15P3, ACTN4, PUM2, USP38-DT, DAD1, MAP3K3, TMEM9, MRPL27, BRD1, SP6, ENSG00000272556, PLS1, LRSAM1,
TFCP2, PTBP1, AMT, RAP1GDS1, DEAF1, GATM, RABGGTA, DTNA, SLC2A5, MRPS17, ENSG00000225521, CNTRL, MATR3, TYW3, TLCD1, ENSG00000236021, RPF2, AC010913.1, AQP1, UBE2U, AC007384.1, ZNF268, NAA16, GATC, MIF4GD,
TRAPPC2, CYB561D2, ATXN7L2, KCTD14, IMPDH1, FAM107B, DGCR2, CPSF4L, CTAGE13P, ENSG00000281348, LINC00469, ANKMY1, MIR6888, ENSG00000261080, SNX11, MIR1302-3, ENSG00000240477, LINC01117, KRABD2, SLC22A23, DPF1, DENND5B, SIPA1, RNA5SP21, RAET1K,
FAM47E, CFLAR, FGD6, AC135178.4, ENSG00000240132, KIN, BBS5, LOC124907748, MRPL48, RNF182, HILPDA, HNF4A, NEK7, MMP16, GDF15, ENSG00000254779, ENSG00000270604, TMEM39A, CLCN4, CORO6, SOX6, NUDT14, SETD4, AC092807.3, SYBU,
AC016907.2, ZNF787, EXOC2, NVL, WDR12, SERTAD3, RUNDC1, TMPO, MIR6803, CD37, FGF6, PPM1E, RPL32P30, ARK2C, TGILR, OR13D1, ENSG00000273015, CNPY2, POLD1, AKR7A2, SNX17, GTSE1, HOXA5, RPL28, DPY19L2P3,
TMEM263, LTAP1, MBD2, TMEM126B, SLC16A7, AC073283.2, VRK3, MIPEPP3, CCDC43, DIP2C, ZNF75A, POLDIP2, FEZ2, SNORA22C, MDH1B, PCDHGB4, BAP1, ERGIC2, TRPS1-AS1, SIRAL1, MIR3934, DRAM1, ENSG00000111780, LOC124904546, SLC25A30,
NT5C, UNK, LINC02739, ZNF839, RADX, GXYLT2, NR2C2, RBM25, MRPS21, DPH3P2, KCNT2, ENSG00000232925, ZNF230, ENSG00000283528, ENSG00000254601, ENSG00000251461, AL356652.1, PA2G4, LDLRAD4, MIR4515, RNF111, ANKS6, ENSG00000279446, RNU5F-8P, MEGF11,
UBE2V2, ENSG00000280161, ZNF26, DLD, BET1L, SPECC1, SACK1A, USE1, ENSG00000251396, WDR4, ARAF, EPB41L1, ANK2, EIF2S3, SNORD55, IFI27L2, EOLA1, ENSG00000273291, AC025766.1, MYPOP, XPO5, POMT1, TTC4, ENSG00000259080, AC084082.1,
AC017083.1, NLK, TOMM40L, SNRK, ZNF252P-AS1, RAP2C-AS1, CKLF, SASH1, ANAPC15, ENSG00000226243, ENSG00000270680, ENSG00000270727, ENSG00000215317, GZF1, MUC12-AS1, GLO1, FAM21EP, PTHLH, TMEM47, LINC02026, AC027018.1, ENSG00000204060, ENDOG, TUBA1C, IFT140,
ENSG00000280186, SKIL, EIF5B, ATP6V1G2, MRO, NTNG1, MINCR, FTX, MIR4276, MSMO1, ENSG00000233396, LOC105370103, CABLES1, MED22, PGLS, PWWP2A, HSPB2, H2AC6, ZNF468, EHHADH, HENMT1, NKTR, SYNGR3, RAB8A, LRIG2,
ZFP90, ENSG00000230037, CRACR2A, LRRC47, TMEM134, LEF1, GRK4, CXCL6, GLMP, ENSG00000267751, ENSG00000276528, NUP93, ENSG00000243993, SRSF2, FARP1, CDIPTOSP, RASSF3-AS1, NPC2, NPW, BRPF3, ENSG00000237557, AKT3, DDX51, ASCC1, AKAP2,
AC105345.1, ENSG00000255234, UBE3D, NIFK-AS1, LOC124907978, UNC119, GCC2, ENSG00000231726, SPOP, ATP2C2, PRR13, RHOT2, ASZ1, SHCBP1L, FGF12, MIR5091, ENSG00000230337, ARL6IP6, OLFM3, FAM185A, DEFA7P, PSG2, ENSG00000188459, ENSG00000273129, GTF2A1L,
DUS3L, ENSG00000275069, ERLN, TAF4B, SPDL1, PSTPIP1, GRHL2, ALG9, TDRD1, ATP2C1, ENSG00000263620, NDUFAB1, FRS3, POLR2L, SLC38A6, GTPBP2, PYROXD1, FUS, AC133794.1, POLR3E, ENSG00000280150, HPF1, CTAGE12P, ZNF236, NAPG,
SETMAR, DPH6, ADAM3A, CNGA1, ZC3H3, CCN1, ENSG00000251520, TNFAIP1, ATP5PF, NBAS, ZBTB7A, BECN1, KRABD3, AC114956.3, ZNF292, NPHP1, NCR3LG1, TRNAU1AP, AC022400.2, FGF9, ENSG00000262304, PREP-AS1, KAT5, PCF11, PIWIL2,
CASP1, ENSG00000254593, ENSG00000239254, ENSG00000246323, GMIP, CFAP91, SPAG1, PEX16, SRP14-DT, C5AR1, WDTC1, MSANTD2, SLC35A5, CPSF1, ENSG00000234323, PDK4, CA13, ENSG00000258881, RNU7-47P, RPL5P21, PFDN2, SGF29, PXK, TUBGCP3, C2CD2L,
ANKRD42-DT, FASTKD4, SLC6A1-AS1, AC032019.1, ZC3H15, ENSG00000177173, BRMS1, ZDHHC5, OCIAD2, ENSG00000267084, HSPE1P22, SPIN4, APH1A, MGA, PRDX2, MARCHF3, E2F7, CASR, SLC38A11, DRC2, PPAT, LINC01518, SETBP1, KCNN3, SCN7A,
TMIE, C1R, ENSG00000199906, TRADD, CTBP1, NCOA5, SOX13, ZNF500, ADPRS, PPP1R1AP1, MICOS10, CNTN1, ATP8B2, SLC10A6, ACSL6-AS1, PSMC2, CTNNB1, CCDC137, OTUD7B, TMED1, ENSG00000254860, LSM7, AC008572.1, MT-ND4, NFE2L1,
EFNB2, SDSL, KRT36, TRIM8, PALM2, TRBV6-6, RIPK2, PDCD2L, ENSG00000259595, ENSG00000242537, ENSG00000250771, CES4A, TRAM1, THAP12, SYNC, ZNF780B, OCIAD1, CLTRN, LNP1, CCL26, ENSG00000213036, RNF224, HOXA6, EPHA10, GSN,
KRTAP10-1, PALB2, RAB30-DT, ENTPD6, SPPL2A, ARMC9, ENSG00000203709, ENSG00000274293, CELF2, RAP1A, MYH10, HJV, CDV3, EXOSC8, IKBKB, ZNF287, RPL14, ATG4C, ENSG00000215158, CCDC194, TRPM3, ENSG00000261067, NECAP2, EPIC1, ENSG00000237601,
ZYX, GLYCTK, LINC01844, C14orf119, LYRM1, CASC11, ENSG00000255710, DNM1L, AC097532.2, PSME3, POLR1B, FNTB, RPS27AP4, AC243571.2, PCLAF, ENSG00000280116, SAMD11, RC3H2, COA6, EPB41L2, PANX1, SMIM13, RUNX3, RNVU1-6, GLE1,
ANKRD23, ARNT2, SLEAR, ODAD3, COX7C, RORA-AS2, PIGB, ZBTB16, ETFA, GABPB1, CRYZL2P, NCOA2, TMCC1, NEIL3, MYO18B, C9, RN7SKP175, TMC8, LINC01128, COL1A2, ADAMTS9, ENSG00000267740, AC079598.1, ENSG00000225264, CPSF4,
ENSG00000249599, NSRP1, SULT6B1, CCDC174, RASGRP3, P3H2, ATG13, AC005736.2, NECAB1, TCN2, PPP1R3C, AC015977.2, PRNP, AJ003147.2, ENSG00000276302, ALKBH6, ENSG00000280194, TAFA4, LINC01750, RUNDC3B, ENSG00000253133, GDI2, AC097639.1, AC004160.1, AL031432.3,
LINC01924, FECH, ENSG00000259657, PRELID1, THOC2, MIR5695, WDR33, USP19, PIAS4, DLGAP5, ENSG00000227097, PDCD10, AC116025.2, TAGLN3, LRRN2, ENSG00000267059, ENSG00000239432, FHOD1, ZEB1-AS1, AC011676.1, OXR1, AP3D1, ENSG00000278966, MSH5-SAPCD1, STAG2,
ENSG00000250299, ENSG00000279378, MTMR9LP, RNF157-AS1, GRK3, SLC66A3, MIRLET7I, JRK, MSRA, AL031665.2, TMEM105, MISFA, CCDC150P1, SLC35E1, SEC14L1, MIR6881, RCN3, ZNF322, LPP-AS2, MSC-AS1, MGAT2, CDC6, MEMO1, ECHDC2, POLDIP3,
POC1B-GALNT4, GPX8, NKRF, ASPSCR1, ARHGDIA, DSTN, DNAAF8, ADA, ZBED8, AC105265.4, ARMH1, PIDD1, HSD17B1P1, ZFAND1, BCRP8, ZNF2, TBC1D5, SYT1, BLVRB, ENSG00000231154, NUBP1, IPMK, IFRD2, DUSP15, DDIT4,
ENSG00000272104, DAXX, CETN1, PTTG1, USP2-AS1, FOSB, MFSD1, C19orf48P, ST20-MTHFS, IRF3, CAPZB, ENSG00000244879, APOBEC3H, PHLDB2, NR2F2-AS1, ASB2, ESRRA, FRMD4A, APRT, ODF2L, SLC16A3, CNOT2, LRRC38, COX17, TRIB3,
PDAP1, TTF1, FAM227B, ENSG00000224467, SSRP1, CNOT6, JAKMIP3, LOC105377438, ACSL1, ZFAND2B, RBM3, ISG15, ENSG00000253695, CEP112, HOOK2, AC130456.1, ATP6V1F, HELQ, ENSG00000230204, ENSG00000235010, NCK1-DT, COL6A5, NCAM1, WIPF1, LHFPL5,
MANEA-DT, FALEC, BCL2L12, RPS28P5, ENSG00000271853, FAM180A, CPA1, ESR2, ZNRF1, USP53, SDK1, ENSG00000258569, ADGRE5, UTP23, CDKN2D, ENSG00000223813, ENSG00000256196, KCNB2, TMF1, DUSP10, ENSG00000226747, WDR13, ENSG00000256206, FCF1, FAM171A1,
USP21, MORC2, DNAJC8, ENSG00000279174, SLC41A3, DCAF5, MRPL55, ENSG00000235021, AL645608.1, FAM90A1, RBM22, TTLL12, ENSG00000200084, AL390860.1, LOC124902108, FLYWCH1, SMG1P1, ENSG00000213790, RPS23, CEACAM21, RAPGEF2, ENSG00000249572, ENSG00000241473, ETHE1, ENSG00000270876,
F11R, DYNC2I1, AC007686.3, AC064801.1, LINC02028, ZMYND11, LINC01635, LACTB, SLCO3A1, MMP24, FARP2, LIPT2-AS1, SLC2A14, LOC124902076, SSTR5-AS1, SRRM2-AS1, PSMD9, ZNF20, AL139035.1, KCTD20, RFX1, GNPDA1, CEP170, LETM1, TCP11L2,
ZFP37, AC015813.4, SMAD7, RABIF, TARDBP, DNALI1, BPIFB1, POLR1H, VPS26B, TMBIM6, MIR1273C, NFIB, BBS10, SOD1P1, ZNF280C, USPL1, FAM168A, ZNF778, AL354813.1, CRLS1, DUSP3, JAG2, CTDP1-DT, DHRS12, MGAM2,
RARS2, LINC01843, KLHL7, FIGN, RPS10P11, RFTN1, IMPG1, USO1, SYNGAP1, MAPKAPK5-AS1, DNAJB13, TOR1A, H2AC16, LOC100533634, LRRC34, SLX4IP, HAL, BFSP1, PRM3, CHTOP, ENSG00000228782, LINC02202, SSR4, CCN5, HINT2,
SLC7A7, PRDX3, UQCC4, ZNF92, INKA2, NFE2L1-DT, KDM3A, LINC00473, ENSG00000256448, NOP14, ENSG00000282840, PIN1-DT, ZNF185, AC097381.3, AC005725.1, GEMIN6, ZMAT4, PPARA, PTPN11, AC005774.2, DLL1, SLC25A5, MIEF1, RPL23, SPMIP5,
HPS5, ZFAS1, AVPR1B-DT, MPHOSPH6, CIRSR, FAHD2A, RAB14, SOHLH2, PTGFR, LRP4, ENSG00000258503, ENSG00000233073, FAM149B1, NUP35, TBCA, CTNNBL1, AC233280.1, PCNX4-DT, DDHD2, AP000757.2, TTC9C, HK1, GNS, PTPN9, TTC39A-AS1,
MEAK7, DKC1, ENSG00000249085, KCNN2, SNRNP70, PARP10, ENSG00000241721, EIF4E, CSGALNACT1, BMP1, PSMB1, GAU1, ASB6, ENSG00000249189, ENSG00000282682, ZNF717, PRAME, PPTC7, CEP128, LINC01711, RRBP1, NR2C1, SMG1P5, AC009309.1, MTCO1P55,
ENSG00000237864, TTC3-AS1, C12orf76, ENSG00000227004, ECSIT, SMCO4, ENSG00000203546, CLP1, ENSG00000237054, SHPK, PTP4A3, MAP4K1-AS1, AMD1, GPT, ENSG00000275948, ENSG00000253338, PSMD12P1, SPRED1, C1orf21, RWDD1, FAF1, SGMS2, HSPA12A-AS1, QRSL1P2, CFAP73,
PUM1, ENSG00000229388, GPR12, PNKD, ENSG00000116957, NFIA, RAI2, ENSG00000253428, ZNF77, STYX, WDR82, ENSG00000232528, VARS1, SNAPIN, AL049796.1, SLC2A10, CIMIP6, GCH1, ENSG00000230287, MRPL16, UQCC2, CALCOCO2, ZNF286A, PLA2G4C, MIR6775,
ENSG00000261056, ENSG00000264545, SRSF5, TBKBP1, MCAT, PMS2P3, EBP, AC011479.3, ILF2, ENSG00000258982, CDC50B, FOXA2, SCYL3, C11orf52, PAPOLG, TEX38, ZNF627, ACYP1, MAP3K9-DT, SNHG16, FCHSD2, CYP19A1, SLC1A3, VTRNA1-1, AC063976.1,
TTLL10, C8orf58, APBB1IP, UGGT2, PARD6G-AS1, PROK2, TADA3, LOC124904882, MLLT10, PICALM, EIF3B, CCAR2, RNA5SP122, LOC105371430, ZGRF1, IDI1, ENSG00000250293, BEST3, CIART, KRT12, EPS8L2, WAC, ADGB, TPRG1, MEIS3,
AL451081.1, JUN, ARHGAP1, FAM86JP, RBAK, POLE4, SLC36A1, TPD52L1, UQCRB-AS1, GIT1, MAP1A, FBXW5, CFAP58, BMS1P4-AGAP5, PAQR4, APC2, SMG5, AL121829.2, FOXK2, PXMP2, SOCS2, UNC93B1, HMGN4, ENSG00000255568, ZNF133,
ATP2B2, SH3TC2-DT, RBSN, TAF7, ENSG00000268267, SUGT1P3, GTF2IRD1P1, SPAG9, ZNF696, CFL1, ENSG00000259060, CFAP97, AL359710.1, ZC3H14, AC021739.2, MCTS1, PHACTR3-AS1, ZBTB35, ENSG00000261606, LYRM9, IBA57, PPP1R3B, AC010336.1, B4GALT7, RAD50,
ENSG00000237674, SNRNP200, OS9, RC3H1, PPM1A, ENSG00000231328, SH3BP2, NSUN3, SLC44A2, GOLGA2, RELCH, LINC00970, ENSG00000264668, SLC38A8, ZCCHC10, TRMT61A, PID1, KCNQ2, PRDX5, ATXN2-AS, SNAPC5, AC020910.5, CNNM1, SNORA24B, ARL6,
LINC02863, ATP5MC2, AC008764.6, PSKH2, LOC107986749, GPX1, ALG1L10P, SMIM36, MAGOH-DT, TMEM138, ENSG00000242960, AC009365.4, AC073517.1, SNRNP27, NUDT1, ENSG00000279660, METTL21AP1, HAUS1, MIF4GD-DT, AC131212.1, MIR3199-2, FRAT2, HAND2-AS1, CLCN7, CD63,
ENSG00000255432, TFAP2C, CYP27B1, CUL4A, PRR4, ENSG00000259164, FKBP7, RNU6-1145P, AL136131.3, APCDD1L-DT, THBS4, SUDS3, HAND2, IFT25, CACNG2, COMMD7, STIM2, DSN1, HAUS5, RAF1, ZHX1-C8orf76, ENSG00000176659, ODAD4, GNAL, TWF1,
EGLN2, RPS3, CGGBP1, ZC3H7B, ENSG00000212127, GLI1, LINC03014, CRYZ, ENSG00000227141, LOC400026, ENOSF1, TMEM106C, PILRA, AC010542.5, ZNF585B, MSI2, WNT3, SLC9A1, NR1D2, NPAT, ENSG00000236894, NMT1, HEBP1, CDC26, CPE,
RALGDS, MIR3193, MAN2A1, HMGB3P22, BCAS3, PPDPF, IGLV4-60, MIR4261, APC, ENSG00000280046, ABHD5, TIGAR, DDX60L, DCLK1, LOC105372710, RECQL, ADCK5, ENSG00000263453, CTF1, STK11IP, ENSG00000214646, RPS12, AC243960.3, NR2F2, AK3P4,
AK1, ANG, TIMM22, FIBP, EML6, PPM1L, IDH1-AS1, PPM1B, AC012485.1, PRR36, ENSG00000228687, ENSG00000255518, FNBP1, KLHL36, AGTPBP1, KRTAP19-5, IL17REL, TBC1D19, SFSWAP, NDC80, LOC124907880, CCDC152, AP000692.2, FBXO5, TMEM86A,
RAB2B, RMP64, ZFYVE26, BRD9, ELL3, C1orf116, ENSG00000256633, CAB39L, ENSG00000253258, AC019197.1, TGFBRAP1, ARMC1, AC025262.1, CHAC2, RN7SL845P, GAS7, GPR6, MRNIP, NBPF3, CPNE2, ISG20, ZNF774, TSEN15, PUS3, SPRING1,
ENSG00000269388, DMGDH, ZNF584, C14orf93, H2AC11, MAIP1, AC008555.3, AC087239.1, ZNF586, AL513211.1, AC093627.3, BCL2L1, CYP11A1, IGLV11-55, ENSG00000262140, ENSG00000256720, RNF168, SLC38A4, LEPROT, FAM221A, HSPA9, PHACTR1, ENSG00000234494, AL392172.1, RDH10-AS1,
FAIM, KRT28, TRIB2, SCAMP5, ENSG00000223117, PPP2R3B, MED28, SNORA50C, H2BC12, MRPL30, ENSG00000235944, NECTIN1, ASAH1, WWTR1-AS1, ENSG00000225358, ACP4, ENSG00000283652, AP003119.3, AKAP8, ENSG00000226057, HLTF, COX11, ENSG00000259827, PSMD3, SRF,
MSL1, TMA7, TMEM186, LSM2, ZNF567, HSP90B2P, VDR, SMOX, SLC39A1, DCTN6-DT, ARL4A, SUSD6, OR2W1-AS1, ENSG00000166848, RPL18, FOXA1, LRRC8D, DPY19L1, MIR4479, DAZAP1, AL356859.1, ZNF638, METTL2A, ENSG00000231655, ENSG00000272086,
NOL11, G2E3P1, RNASEK-C17orf49, ENSG00000234688, CNOT7, ECI1, SYNGR4, MAP3K14, GET4, CCDC93, TACC2, CSHL1, AOC3, GPC4, SERGEF, CHN2, INHBA, KAT7, RNU6-25P, ELOF1, ENSG00000198948, CCNB3, AC004672.2, AC022167.2, CRIPT,
AC003986.1, AC007327.2, PCDH7, RNU6-563P, IL1R2, PLB1, CCDC175, GPD2, AC007663.3, SLC7A5P1, ENSG00000178882, BAZ1A, CELF6, ARHGAP35, ARGLU1, RPP30, LINC00466, SLC25A23, RNA5SP74, ENSG00000251508, PPFIA2, NRP1, DMRT1, AL645939.4, PLAA,
RNF166, AURKAIP1, ANXA11, GLDN, AGO1, SSR3, EVC, ENSG00000257921, STON1-GTF2A1L, RN7SL665P, AL158055.1, AFF4, PPP2R1B, CCNY, AC108142.1, EFCAB13, DDX49, RPSAP31, ZBTB25, TSNARE1, ENSG00000270136, SLC12A2-DT, ZNF362, PLXNC1, MBD1,
KCTD11, ENSG00000258648, PROX1, HSPG2, PSMB4, DUSP16, L3MBTL3, RNU7-127P, NUFIP1, CDADC1, RPL31, ENSG00000140650, MAPKAPK5, USP8, MEIG1, EGFLAM, ENSG00000244513, COL22A1, COBLL1, ENSG00000224448, RNU6-117P, REEP3, RNF150, LOC124905951, CNOT11,
GOLPH3L, WAPL-DT, DNMT1, SYCP2, CDIP1, ENSG00000267598, PDSS2, NBPF25P, RPL17P39, AIRIM, LINC02851, AC022182.2, ENSG00000256044, LINC00308, ENSG00000249266, ZFYVE21, ENSG00000213630, SNX19P4, ENSG00000214743, ARHGEF26-AS1, ADGRL2, RNA5SP60, TCF4, ERICH6, EIF2B2,
SEC61A1, ENSG00000281676, OLFML3, OSBPL1A, MAU2, RAB12, TMEM45A, ACTRT3, DMC1, ENSG00000227376, ENSG00000213697, CREB1, MIR4522, POP4, SLC8B1, ENSG00000283234, PLOD3, POLM, CCSER2, SGK3, CYSRT1, SAP30, ENSG00000267282, RETREG2, OAZ3,
IL6R, ENSG00000229539, BOLA1, SGPL1, DOCK7-DT, ZC3H13, CDH10, CCT7, NUDCD1, ANK3, ENSG00000254812, PDE1A, LINC00304, EEIG1, PI4KB, AC099518.2, ADAM15, BTBD3, STK24, TENT4B, ENSG00000239969, SIRT7, MIR6853, TRAK1, AL691403.2,
BCRP2, SNX10, IRF2BPL, NPY1R, ENSG00000196826, GYG1, RNF135, MAN2A2, RPS6KC1, MAMSTR, ENSG00000224027, ENSG00000228201, HSPA1B, WASHC4, HAAO, C2orf76, LRP3, TFPT, CASTOR3P, REV1, LMAN1, ZFPM1, ENSG00000230899, ENSG00000216657, LINC02366,
ZBTB40, PROM1, MIR4258, EGFLAM-AS4, WIPI1, XPOT, ZNF512, PRMT7, TYW1, SNORD57, ENSG00000243304, MEF2A, ZIC1, TGFB1, RAD51AP1, FAM86HP, C16orf46, VRK1, AL359182.1, KRT18P29, PIAS3, WDR91, LCP1, FZD1, FANK1,
DNAJA3, ENSG00000261072, SAT1-DT, INO80B-WBP1, MIR3675, VPS72, EPM2A-DT, NPHP3-ACAD11, ENSG00000268804, CCDC91, TTBK1, RAD9A, NCF1, ENSG00000280575, MEGF10, AC090922.1, ATP7A, LINC01925, CFAP57, AC098484.2, LLPH, CTPS1, RHEBL1, ENSG00000224040, TMEM54,
ZNF653, ARHGEF18, ZNF879, ZNF674-AS1, DENND6B, ATP8B4, CPSF6, AEN, ITGAV, ENSG00000280331, AC007216.2, AL358933.1, PHACTR3, AC103952.1, FOXRED2, ZBTB20-AS4, ADAT2, EFTUD2, TMEM51-AS1, HABP2, MACC1, AC068473.5, HLA-G, ELOC, AKAP1,
CDRT4, CMC4, LAD1, TPRN, CCBE1, ENSG00000227508, AC010485.1, NOP16, AP001596.1, IRAK3, LOC124901355, FAM3A, ZMIZ1, ENSG00000146147, POLA2, ENSG00000258325, ZNF580, PHLPP1, SURF2, IL10RB, MAP2K3, ARHGEF19, UBE3A, MIR99AHG, DUS2,
ZNF235, SLC7A2-IT1, RMI1, ZNF747, PODXL, EAPP, AC016737.2, DTX4, TRGJP, VPS50, MT-TT, CNGB1, DMBT1L1, RHOF, TM9SF3, DNAH5, EIF1, TM4SF19, MLLT3, ZFYVE27, CHLSN, ENSG00000238164, CHST3, FAM53B, RAP2A,
RNA5SP146, TAF6L, DYNLT4, CDK5RAP1, PHF6, OBSL1, LINC02293, HEPACAM, MAP1B, NIF3L1, ACER2, ZDHHC3, CCT6P1, KRTCAP2, TTC7A, RWDD3, TMEM161B, PLEC, CDC37L1, ARHGAP18, TPST2, ADAMTS9-AS1, ZFPL1, FAM187A, ENSG00000186448,
AKR1D1, TMEM106B, EDRF1-AS1, TMEM183BP, HES4, LINC01523, CENPE, DNAAF4, GTF3C2-AS2, BAHCC1, ENSG00000253218, ZNF233, TJAP1, CCN2, PRH1, ENSG00000237166, PHF7, LEO1, MIER3, ENSG00000258256, SH3KBP1, ENSG00000232736, D2HGDH, ENSG00000279227, SNHG17,
GCLC, AHCYL1, ZNF721, TNP1, LYRM4, ENSG00000250715, ANXA5, SLC25A42, SRSF6, LPAR6, WRAP53, PATL2, CCNL2, RDH14, QTRT1, MRPL20-AS1, DACT3-AS1, GAK, MIR4754, AKAP5, AC019209.1, TSC22D3, OTUD5, MEF2C-AS2, MAP4K4,
XKR9, C1D, HOXC-AS1, CRY1, SUPT7L, MFSD11, TRIML2, EID2, PRPF4, UBE2L3, ENSG00000257800, MIOS, ENSG00000255966, DYRK4, TIMP3, LINC02346, HERPUD1, AC021483.1, AC135048.3, HS1BP3, GRAMD1C, R3HCC1L, GGA3, ENSG00000272081, FKBP14
